Disease: pulverulent cataract
Species: Homo sapiens
Database: GenCC gene-disease validity submissions
Identifier: MONDO:0011430

Genes (9):
- GJA3 (gap junction protein alpha 3): supportive (autosomal dominant, Orphanet) PMID:22876138
- BFSP2 (beaded filament structural protein 2): supportive (autosomal dominant, Orphanet) PMID:24654948
- VIM (vimentin): supportive (autosomal dominant, Orphanet) PMID:19126778
- GJA8 (gap junction protein alpha 8): supportive (autosomal dominant, Orphanet) PMID:18006672
- CRYBB2 (crystallin beta B2): supportive (autosomal dominant, Orphanet) PMID:10634616
- CRYGD (crystallin gamma D): supportive (autosomal dominant, Orphanet) PMID:21866214
- MAF (MAF bZIP transcription factor): supportive (autosomal dominant, Orphanet) PMID:11772997 PMID:12642301
- CRYBB1 (crystallin beta B1): supportive (autosomal dominant, Orphanet) PMID:12360425 PMID:19461930
- CRYGC (crystallin gamma C): supportive (autosomal dominant, Orphanet) PMID:10914683 PMID:23954869
